Midface Hypoplasia MP:0012085
Mus musculus, Enrichr library MGI Mammalian Phenotype Level 4 2024

Set type: genes associated with a phenotype
Resource: http://www.informatics.jax.org/

Genes (17):
- Alx1 (ALX homeobox 1)
- Arl6 (ADP-ribosylation factor-like 6)
- Bcl11b (B cell leukemia/lymphoma 11B)
- Cdk13 (cyclin dependent kinase 13)
- Col2a1 (collagen, type II, alpha 1)
- Fgf9 (fibroblast growth factor 9)
- Fgfr1 (fibroblast growth factor receptor 1)
- Fgfr2 (fibroblast growth factor receptor 2)
- Fgfr3 (fibroblast growth factor receptor 3)
- Fgfrl1 (fibroblast growth factor receptor-like 1)
- Frem1 (Fras1 related extracellular matrix protein 1)
- Gas1 (growth arrest specific 1)
- Hcfc1 (host cell factor C1)
- Ift27 (intraflagellar transport 27)
- Nipbl (NIPBL cohesin loading factor)
- Ror2 (receptor tyrosine kinase-like orphan receptor 2)
- Vax1 (ventral anterior homeobox 1)
